Organism: Mus musculus
Source: Gene Ontology annotations
Aspect: biological process
Evidence codes: IDA direct assay; IMP mutant phenotype; ISO sequence orthology; ISS sequence or structural similarity

Genes annotated directly (20):
- Mup1 (major urinary protein 1): involved in, IDA PMID:19336396
- Ciart (circadian associated repressor of transcription): involved in, IMP PMID:24736997
- Egr1 (early growth response 1): involved in, IMP PMID:29138967
- Npas2 (neuronal PAS domain protein 2): acts upstream of or within, IMP PMID:12843397
- Id2 (inhibitor of DNA binding 2): involved in, IMP PMID:19217292
- Pten (phosphatase and tensin homolog): involved in, IMP PMID:17706614
- Ankfn1 (ankyrin-repeat and fibronectin type III domain containing 1): acts upstream of or within, IMP PMID:26131556
- Nms (neuromedin S): acts upstream of or within, ISO PMID:15635449
- Rogdi (rogdi homolog): acts upstream of or within, IMP PMID:38172607
- Mapk10 (mitogen-activated protein kinase 10): involved in, IMP PMID:22441692
- Mta1 (metastasis associated 1): involved in, IMP PMID:24089055
- Usp2 (ubiquitin specific peptidase 2): involved in, IMP PMID:23213472
- Ncoa2 (nuclear receptor coactivator 2): involved in, IMP PMID:24529706
- Kcnd2 (potassium voltage-gated channel, Shal-related family, member 2): involved in, IMP PMID:22815518
- Mc3r (melanocortin 3 receptor): involved in, IMP PMID:19036988
- Cntnap2 (contactin associated protein-like 2): involved in, IMP PMID:32889171
- Naglu (alpha-N-acetylglucosaminidase (Sanfilippo disease IIIB)): acts upstream of or within, IMP PMID:17712420
- Pln (phospholamban): involved in, IMP PMID:38493225
- Ncor1 (nuclear receptor co-repressor 1): involved in, IMP PMID:19037247
- Kcnma1 (potassium large conductance calcium-activated channel, subfamily M, alpha member 1): acts upstream of or within, IMP PMID:16845385

Genes annotated directly: involved in, ISS (5):
- Mup11 (major urinary protein 11)
- Mup2 (major urinary protein 2)
- Mup3 (major urinary protein 3)
- Mup4 (major urinary protein 4)
- Mup5 (major urinary protein 5)

GO term: locomotor rhythm
The rhythm of the locomotor activity of an organism during its 24 hour activity cycle.
Identifier: GO:0045475
Parent terms: is a locomotory behavior; is a circadian behavior
